Structure: ABarpaappa
Species: Caenorhabditis elegans
Database: Alliance of Genome Resources curated wild-type expression
Description: Embryonic cell of lineage ABarpaappa fuses into embryonic large hypodermal syncytium hyp7.
Identifier: WBbt:0005939
Parent terms: is a embryonic cell; is a hyp7 precursor cell

Genes expressed here (2):
- egl-18 (Putative transcription factor egl-18): (Nematoda Life Stage, in situ reporter) PMID:11532911
- elt-6 (Transcription factor elt-6): (Nematoda Life Stage, in situ reporter) PMID:11532911
